Organism: Homo sapiens
Source: miEAA, NPInter precursor

microRNAs (3):
- hsa-mir-107
- hsa-mir-29c
- hsa-mir-6838

microRNA set: NONHSAG023026
